mmu-miR-351-3p
Mus musculus, DIANA-TarBase v9

Targets supported by HITS-CLIP (2):
Prkar1a, Smc2
